# Decreased CD8-positive, Naive Alpha-Beta T Cell Number (MP:0013435)

Organism: Mus musculus
Source: Enrichr library KOMP2 Mouse Phenotypes 2022
Set type: genes associated with a phenotype
Resource: https://www.mousephenotype.org/

Genes (12):
Apbb1ip, Bach2, Clock, Cog6, Dcaf12, Dph6, Gmds, Nwd2, Pdgfc, Plag1, Ppp4r3b, Zc3h8
